Organism: Homo sapiens
Source: Enrichr library Jensen COMPARTMENTS
Set type: proteins located in a subcellular compartment
Resource: http://compartments.jensenlab.org/

Genes (63):
- APOBEC3G (apolipoprotein B mRNA editing enzyme catalytic subunit 3G)
- ATXN7 (ataxin 7)
- BRCA2 (BRCA2 DNA repair associated)
- CDA (cytidine deaminase)
- CDK8 (cyclin dependent kinase 8)
- CETN2 (centrin 2)
- CETN3 (centrin 3)
- CFC1 (cryptic, EGF-CFC family member 1)
- DDX39B (DExD-box helicase 39B)
- DHX58 (DExH-box helicase 58)
- DNASE2 (deoxyribonuclease 2, lysosomal)
- ENY2 (ENY2 transcription and export complex 2 subunit)
- ERCC1 (ERCC excision repair 1, endonuclease non-catalytic subunit)
- EXOSC10 (exosome component 10)
- FANCM (FA complementation group M)
- GLE1 (GLE1 RNA export mediator)
- GZMA (granzyme A)
- H2AX (H2A.X variant histone)
- H2BC21 (H2B clustered histone 21)
- HRK (harakiri, BCL2 interacting protein)
- IL11 (interleukin 11)
- ISG15 (ISG15 ubiquitin like modifier)
- JAG2 (jagged canonical Notch ligand 2)
- LAMB4 (laminin subunit beta 4)
- LAMC3 (laminin subunit gamma 3)
- LSM1 (LSM1 homolog, mRNA degradation associated)
- LSM6 (LSM6 homolog, U6 small nuclear RNA and mRNA degradation associated)
- MCM3AP (minichromosome maintenance complex component 3 associated protein)
- MED31 (mediator complex subunit 31)
- MRI1 (methylthioribose-1-phosphate isomerase 1)
- MSH2 (mutS homolog 2)
- MSH6 (mutS homolog 6)
- NHEJ1 (non-homologous end joining factor 1)
- NME1 (NME/NM23 nucleoside diphosphate kinase 1)
- NOTCH3 (notch receptor 3)
- NOTCH4 (notch receptor 4)
- NUP153 (nucleoporin 153)
- NUP214 (nucleoporin 214)
- NUTF2 (nuclear transport factor 2)
- NXF1 (nuclear RNA export factor 1)
- ORC3 (origin recognition complex subunit 3)
- ORC5 (origin recognition complex subunit 5)
- PABPC1 (poly(A) binding protein cytoplasmic 1)
- PCID2 (PCI domain containing 2)
- PCLAF (PCNA clamp associated factor)
- POLE (DNA polymerase epsilon, catalytic subunit)
- PRKDC (protein kinase, DNA-activated, catalytic subunit)
- PTCHD3 (patched domain containing 3 (gene/pseudogene))
- RAD18 (RAD18 E3 ubiquitin protein ligase)
- RAE1 (ribonucleic acid export 1)
- RNASEH1 (ribonuclease H1)
- RRBP1 (ribosome binding protein 1)
- SARNP (SAP domain containing ribonucleoprotein)
- SEM1 (SEM1 26S proteasome subunit)
- SENP3 (SUMO specific peptidase 3)
- SFI1 (SFI1 centrin binding protein)
- SWT1 (SWT1 RNA endoribonuclease homolog)
- TREX1 (three prime repair exonuclease 1)
- TREX2 (three prime repair exonuclease 2)
- UCHL5 (ubiquitin C-terminal hydrolase L5)
- WNT1 (Wnt family member 1)
- XPC (XPC complex subunit, DNA damage recognition and repair factor)
- XRCC4 (X-ray repair cross complementing 4)

Gene set: Transcription export complex 2
